microRNA set: UUUGUGU
Species: Homo sapiens
Database: miEAA, miRBase Seed family mature

microRNAs (1):
hsa-miR-5010-3p
